# double-strand break repair via classical nonhomologous end joining

Organism: Macaca mulatta
Source: Gene Ontology annotations
Aspect: biological process
Evidence codes: IBA biological aspect of ancestor; IEA electronic annotation

An instance of double-strand break repair via nonhomologous end joining that requires a number of factors important for V(D)J recombination, including the KU70/80 heterodimer (KU), XRCC4, ligase IV, and DNA-PKcs in mammals. It does not produce translocations (as opposed to the alternative nonhomologous end joining).

Genes annotated directly (1):
- TP53BP1 (tumor protein p53 binding protein 1): involved in, IBA; IEA

Genes annotated directly: involved in, IEA (9):
TOPBP1, ERCC6L2, ERCC6, ERCC8, UVRAG, ZBTB7A, XRCC6, LIG4, RNF168

Identifier: GO:0097680
Synonyms: canonical nonhomologous end joining
Parent terms: is a double-strand break repair via nonhomologous end joining
